# inositol phosphate metabolic process (GO:0043647)

Organism: Drosophila melanogaster
Source: FlyEnrichr library GO Biological Process GeneRIF
Set type: genes linked to the term through PubMed papers that mention both

Genes (14):
- l(2)gl (lethal (2) giant larvae)
- Aps (Aps pyrophosphatase)
- IP3K2 (Inositol 1,4,5-triphosphate kinase 2)
- Itpr (Inositol 1,4,5,-trisphosphate receptor)
- IP3K1 (Inositol 1,4,5-triphosphate kinase 1)
- Ipk2 (Inositol phosphate kinase 2)
- stmA (stambha A)
- Pi3K92E (Phosphatidylinositol 3-kinase 92E)
- norpA (no receptor potential A)
- mir-14 (mir-14 stem loop)
- Orai (orai)
- Ipk1 (Inositol phosphate kinase 1)
- SelG (Selenoprotein G)
- 192347
